# tetraamelia syndrome 2

Organism: Rattus norvegicus
Source: Rat Genome Database disease ontology annotations
Evidence codes: ISO sequence orthology

A tetraamelia syndrome characterized by rudimentary or absent appendages, bilateral agenesis of the lungs, pulmonary vascular abnormalities, and dysmorphic features that has material basis in homozygous or compound heterozygous mutation in RSPO2 on chromosome 8q23.1.

Genes annotated directly (1):
- Rspo2 (R-spondin 2): ISO from OMIM; ISO from ClinVar PMID:25741868

Identifier: DOID:0112193
Synonyms: absence of upper and lower limbs with pulmonary hypoplasia; syndrome of tetraamelia with pulmonary hypoplasia; TETAMS2; tetraamelia syndrome 2 with pulmonary agenesis; tetra-amelia with pulmonary hypoplasia; tetraamelia with pulmonary hypoplasia
Parent terms: is a autosomal recessive disease; is a tetraamelia syndrome; is a Lung Agenesis
